Organism: Homo sapiens
Source: Harmonizome
Sets of proteins targeted by drugs by data aggregation

## FORODESINE HYDROCHLORIDE
Genes: PNP

## GLPG-0492
Genes: AR

## PSB-12105
Genes: ADORA2B

## OBATOCLAX
Genes: BCL2L1, BCL2, NRAS, BRAF

## VANADATE
Genes: ATP2A1

## CXCL9
chemokine (C-X-C motif) ligand 9. This antimicrobial gene encodes a protein thought to be involved in T cell trafficking. The encoded protein binds to C-X-C motif chemokine 3 and is a chemoattractant for lymphocytes but not for neutrophils. [provided by RefSeq, Sep 2014] (NCBI Entrez Gene Database, 4283)
Genes: CXCR3, CCR3

## ALLISAN
Genes: AR

## DOLUTEGRAVIR SODIUM
Genes: AADAC, NR1I2, UGT1A1

## BUNITROLOL
Genes: ADRB1, ADRB2

## FLUACIZINE
Genes: VDR, AR

## LEVALBUTEROL HYDROCHLORIDE
Genes: ADRB2

## PROTEIN PHOSPHATASE INHIBITOR
Genes: APOA1, SPP1, BAX, CDK2, NFE2L2

## HEPTANE
Genes: AR

## BETAMETHASONE SODIUM PHOSPHATE
Genes: NR3C1, AR

## LTD4
Genes: GPR17, CYSLTR2, CYSLTR1, FPR2

## MDR MODULATOR CBT-1
Genes: ABCB1

## ORYZALIN
A sulfonamide that is benzenesulfonamide substituted at positions 3 and 5 by nitro groups and at position 4 by a dipropylamino group. (Chemical Entities of Biological Interest Ontology, CHEBI_73163)
Genes: PPARD, NFE2L2, AR

## Z-PRO-PROLINAL
Genes: ALDH1A1, MAPT, VDR, EHMT2

## PHENYL SALICYLATE
A benzoate ester that is the phenyl ester of salicylic acid. (Chemical Entities of Biological Interest Ontology, CHEBI_34918)
Genes: AR

## CGP74514A
Genes: CDK7, CDK9, CDK5, CDK4, CDK1, CDK2

## ISOFLUROPHATE
Genes: BCHE, ACHE

## RETUSIN
Genes: ABCG2

## XYLAZINE
Genes: ADRA2B, ADRA2A, ADRA2C

## APD-209
Genes: ADRB2

## IRX-2
Genes: CRH

## CANTHIN-6-ONE
Genes: AKT1

## SALICYLANILIDE
Genes: AHR, NFE2L2

## CCT196969
Genes: BRAF, NRAS, RAF1, SRC, LCK

## CIFORADENANT
Genes: ADORA2A

## GOVORESTAT
Genes: AKR1B1


Collection: DGIdb Drug Targets 2026
